feeding behavior
Drosophila melanogaster, Gene Ontology annotations

Behavior associated with the intake of food.

Identifier: GO:0007631
Synonyms: behavioral response to food; behavioural response to food; feeding behaviour
Parent terms: is a behavior
Child terms with annotated genes: conditioned taste aversion (3); adult feeding behavior (14); larval feeding behavior (18); salt aversion (3); eating behavior (1); drinking behavior (3)
Aspect: biological process
Evidence codes: IMP mutant phenotype; NAS non-traceable author statement; TAS traceable author statement

Genes annotated directly (6):
- anox (anorexia): acts upstream of, IMP PMID:21917925
- for (foraging): involved in, TAS PMID:11715043
- Gr28b (Gustatory receptor 28b): involved in, IMP PMID:19597539
- pain (painless): involved in, IMP PMID:16647259
- Rac2 (Rac2): involved in, IMP PMID:24488496
- to (takeout): involved in, TAS PMID:10958689; NAS PMID:11715043; TAS PMID:12626480

Further genes annotated to more specific terms (37):
- AMPKalpha (AMP-activated protein kinase alpha subunit)
- bigmax (bigmax)
- dnc (dunce)
- dpr1 (defective proboscis extension response 1)
- Dsk (Drosulfakinin)
- Gr43a (Gustatory receptor 43a)
- Hug (Hugin)
- Ilp2 (Insulin-like peptide 2)
- Ilp4 (Insulin-like peptide 4)
- ITP (Ion transport peptide)
- Itpr (Inositol 1,4,5,-trisphosphate receptor)
- klu (klumpfuss)
- lov (jim lovell)
- mtt (mangetout)
- NPF (neuropeptide F)
- NPFR (Neuropeptide F receptor)
- Orc3 (Origin recognition complex subunit 3)
- ovo (ovo)
- Pi3K92E (Phosphatidylinositol 3-kinase 92E)
- Pkd2 (Polycystic kidney disease 2)
- Poxn (Pox neuro)
- ppk11 (pickpocket 11)
- ppk19 (pickpocket 19)
- ppk28 (pickpocket 28)
- RanBPM (Ran-binding protein M)
- rut (rutabaga)
- S6k (Ribosomal protein S6 kinase)
- Sema2a (Semaphorin 2a)
- shi (shibire)
- SLC5A11 (Sodium/solute co-transporter-like 5A11)
- sm (smooth)
- sNPF (short neuropeptide F precursor)
- SP (Sex Peptide)
- SPARC (Secreted protein, acidic, cysteine-rich)
- TfAP-2 (Transcription factor AP-2)
- Trhn (Tryptophan hydroxylase neuronal)
- twz (tiwaz)
